# uracil metabolic process

Organism: Mus musculus
Source: Gene Ontology annotations
Aspect: biological process
Evidence codes: ISO sequence orthology

The chemical reactions and pathways involving uracil, 2,4-dioxopyrimidine, one of the pyrimidine bases occurring in RNA, but not in DNA.

Genes annotated directly (2):
- Dpyd (dihydropyrimidine dehydrogenase): involved in, ISO
- Dpys (dihydropyrimidinase): involved in, ISO

Identifier: GO:0019860
Synonyms: uracil metabolism
Parent terms: is a pyrimidine nucleobase metabolic process
Child terms with annotated genes: uracil catabolic process (2)
